# UV protection

Organism: Rattus norvegicus
Source: Gene Ontology annotations
Aspect: biological process
Evidence codes: IEA electronic annotation; IMP mutant phenotype; ISO sequence orthology

Any process in which an organism or cell protects itself from ultraviolet radiation (UV), which may also result in resistance to repeated exposure to UV.

Genes annotated directly (6):
- Aldh3a1 (aldehyde dehydrogenase 3 family, member A1): involved in, ISO
- Cat (catalase): involved in, IEA; ISO
- Gpx1 (glutathione peroxidase 1): involved in, IEA; ISO
- Mfap4 (microfibril associated protein 4): involved in, IEA; ISO
- Sdf4 (stromal cell derived factor 4): involved in, IMP PMID:18355758
- Xpa (XPA, DNA damage recognition and repair factor): involved in, ISO

Genes annotated directly: acts upstream of or within, ISO (5):
Ercc1 Ercc2 Ercc3 Ercc4 Ercc5

Identifier: GO:0009650
Synonyms: ultraviolet protection
Parent terms: is a response to UV
